GO term: MHC class I protein complex
Species: Gallus gallus
Database: Gene Ontology annotations
Description: A transmembrane protein complex composed of a MHC class I alpha chain and an invariant beta2-microglobin chain, and with or without a bound peptide antigen. Class I here refers to classical class I molecules.
Identifier: GO:0042612
Parent terms: is a MHC protein complex
Aspect: cellular component
Evidence codes: IEA electronic annotation

Genes annotated directly (1):
- B2M (beta-2-microglobulin): part of, IEA
